Organism: Caenorhabditis elegans
Source: WormBase anatomy annotations

Genes expressed here (7):
- unc-130 (Forkhead box protein unc-130): WBPaper00040986 | enriched, WBPaper00061340
- hcp-3 (Histone H3-like centromeric protein hcp-3): enriched, WBPaper00061340 | uncertain, WBPaper00005281
- fkh-4 (Forkhead box protein fkh-4): WBPaper00040986 | enriched, WBPaper00061340
- ten-1 (EGF-like domain-containing protein;Teneurin-1;Tox-GHH domain-containing protein): WBPaper00025239
- egl-18 (Putative transcription factor egl-18): WBPaper00004833
- ceh-43 (Homeobox domain-containing protein;Homeobox protein ceh-43): WBPaper00040986 | enriched, WBPaper00061340
- elt-6 (Transcription factor elt-6): WBPaper00040986; WBPaper00004833

Genes expressed here: WBPaper00040986 (5):
C25D7.10, cdc-5L, die-1, eor-1, zip-8

Genes expressed here: enriched, WBPaper00061340 (296):
T27F7.12, sld-5, ifbp-1, fbxb-85, duxl-1, B0464.6, sas-7, F36H5.8, ugt-59, coh-1, C17E4.20, cir-1, tcl-2, R13A5.11, let-4, his-72, chaf-1, cyk-4, Y46G5A.8, F26F4.8, slt-1, mix-1, W04A8.1, K02B7.3, gadr-5,
flh-3, frl-1, mzt-1, Y64G10A.7, Y50E8A.5, fbxb-102, Y106G6H.16, pdi-2, cdk-1, his-24, mua-3, T16A1.10, C09F9.1, cyb-1, gpx-3, C45B11.9, Y71F9AL.7, sox-2, W04A8.4, skr-19, fbxb-62, F10E9.11, F53B3.5, sgo-1, ctf-18,
srlf-31, T05D4.2, Y17G9B.11, C08F1.6, C16A3.6, mdt-9, gcna-1, cpt-6, F39C12.1, snr-3, dph-1, fbxb-10, xpd-1, K07H8.2, str-162, dex-1, enee-1, T23G5.3, F44F1.6, C05E11.6, hmg-1.1, Y34B4A.2, atz-1, gphr-2, R04A9.7,
fbxb-40, rmif-2, epg-2, alr-1, W08A12.3, lsy-22, lir-1, lrp-2, C08B11.9, F54H12.5, Y82E9BR.17, ncbp-2, cfz-2, Y45G5AM.7, C47D12.4, F14B8.5, Y52B11A.20, pals-34, cutl-29, tir-1, taf-7.2, ced-8, sym-1, bath-10, T05A7.3,
sri-67, cya-1, T28B8.1, ekl-6, kal-1, nhr-35, ttll-4, F54E7.9, ulp-2, ZK909.6, F59B2.8, ced-4, sup-26, cec-5, C07A12.18, atg-9, cutl-25, hcp-4, hmg-1.2, F14B8.6, fbxb-66, Y94H6A.3, pab-2, C28G1.2, smp-1,
cdk-7, ncam-1, mom-5, Y69A2AR.28, ret-1, hil-2, hil-3, inx-2, htz-1, E01G4.5, F53A2.1, T05H4.11, nhr-25, col-132, C16E9.2, fbxb-93, top-2, fbxb-75, K08E5.5, cdl-1, fbxb-74, lelo-2, R04A9.9, igcm-3, C01F6.14,
gmap-1, hpl-2, cutl-20, cutl-16, F46E10.2, fkb-7, rsa-2, mis-12, spr-1, fbxb-37, cst-1, C54D10.9, Y52B11A.12, sap-49, srf-5, fbxb-1, fbxb-101, C17G1.5, ces-2, pigs-1, cutl-24, W03G11.4, bmk-1, cpf-1, C32B5.15,
fah-1, T09B9.1, R03H10.2, T26A8.4, srh-274, C16D9.6, kbp-2, klp-19, ZK643.2, nrfl-1, ref-2, prdx-2, pop-1, cpg-20, F47H4.2, C17H12.12, nlp-66, bed-2, ZK1053.4, F52B5.7, cacn-1, citk-2, ify-1, sqv-5, tebp-1,
Y71A12B.15, cdk-4, T18D3.1, trul-1, unc-33, F36H5.13, ceh-32, F37D6.4, C17H12.3, Y75B8A.18, unc-84, C16C4.18, rnr-2, F45D3.2, arl-5, rnr-1, rei-1, fbxb-63, fbxb-54, Y17G7B.21, wrm-1, F40G9.6, B0464.9, mboa-3, T21E12.5,
fbxb-2, vav-1, nuaf-1, hlh-2, cav-1, F53E4.1, Y43F4A.1, knl-1, Y43F8B.2, lin-26, bath-9, lipl-7, hcp-1, lsm-5, ZK355.2, C33A11.2, Y37E3.30, sas-5, T19B4.5, T05A7.7, cyp-31A2, rec-1, hmg-11, ddr-2, cutl-9,
capg-2, tiam-1, div-1, ppm-1.G, kmo-2, knl-2, Y46G5A.7, C08F1.10, spig-12, T24C4.2, gpx-5, nop-1, trip-4, C39B5.2, hpo-9, F56A8.4, F23F1.4, hrpa-1, nosr-1, skr-21, sys-1, sfxn-2, F36H5.4, dhs-27, tads-1,
Y65A5A.1, Y53F4B.43, ntl-9, fbxc-51, efhd-1, pole-2, C54D10.10, Y51H7C.15, ham-2, smu-2, Y116F11A.6, B0285.3, T05F1.4, cutl-3, set-15, rba-1, Y22D7AL.6, pxd-1, T04G9.4, C01A2.1, C06E7.4

Structure: ABplaapaaa
embryonic cell
Identifier: WBbt:0006069
Parent terms: is a embryonic cell
